rna polymerase iii transcription factor complex
Homo sapiens, Harmonizome dataset GO Cellular Component Annotations

A transcription factor complex that acts at promoters of genes transcribed by RNA polymerase III. (Gene Ontology, GO_0090576)

Link: http://amigo.geneontology.org/amigo/term/GO:0090576
Set type: cellular component
Association: gene-cellular component associations from curated gene annotations
Measurement: association by literature curation

Genes (7):
- GTF3C3 (general transcription factor IIIC subunit 3)
- GTF3C1 (general transcription factor IIIC subunit 1)
- GTF3C2 (general transcription factor IIIC subunit 2)
- GTF3C6 (general transcription factor IIIC subunit 6)
- GTF3C4 (general transcription factor IIIC subunit 4)
- GTF3C5 (general transcription factor IIIC subunit 5)
- BRF1 (BRF1 general transcription factor IIIB subunit)
